Organism: Homo sapiens
Source: Harmonizome dataset GO Biological Process Annotations 2015
Set type: biological process

Genes (19):
BIRC5 CEP72 DNMT3B EXOC3 EXOC3L1 EXOC3L2 EXOC3L4 EXOC8 FKBP4 KIF17 KLHL21 MZT1 NACC2 NDC1 RAN RCC2 SMAD7 TNFAIP2 WASL

Gene list: protein complex localization
A localization process that acts on a protein complex; the complex is transported to, or maintained in, a specific location. (Gene Ontology, GO_0031503)
Link: http://amigo.geneontology.org/amigo/term/GO:0031503
